Gene set: Nodular Sclerosis Classical Hodgkin Lymphoma
Species: Homo sapiens
Database: Enrichr library DisGeNET
Set type: genes associated with a disease
Resource: https://www.disgenet.org

Genes (45):
AHI1 ALK ATM B3GAT1 BCL2 CCL17 CCL22 CD274 CLEC16A CR2 CTSK CXCL10 CXCL9 DFNB13 DPP4 ESRRB FCER2 GATA3 GJB2 GJB6 GPSM2 HLA-DRB1 IFNG IGH IL13
IL13RA2 KLHDC8B KRT20 LPP MIB1 MS4A1 NINL PDLIM7 RBM45 REL SLC26A4 SLC3A2 SPARC TBC1D24 TGFB1 TMC1 TMPRSS3 TNFRSF8 TRBV20OR9-2 UPF3A
